cellular response to low-density lipoprotein particle stimulus
Homo sapiens, miEAA, miRPathDB GO Biological process mature

microRNAs (4):
hsa-miR-138-5p, hsa-miR-155-5p, hsa-miR-33a-5p, hsa-miR-33b-5p
